# calcium channel complex

Organism: Bos taurus
Source: Gene Ontology annotations
Aspect: cellular component
Evidence codes: IBA biological aspect of ancestor; IEA electronic annotation; ISA sequence alignment; ISS sequence or structural similarity

An ion channel complex through which calcium ions pass.

Genes annotated directly (4):
- FKBP1B (FKBP prolyl isomerase 1B): part of, ISA PMID:12508222
- MICU1 (mitochondrial calcium uptake 1): part of, ISS; IEA
- RYR1 (ryanodine receptor 1): part of, IBA
- RYR2 (ryanodine receptor 2): part of, IBA; IEA

Genes annotated directly: part of, IEA (8):
- AKAP6 (A-kinase anchoring protein 6)
- CALM2 (calmodulin 2)
- MCU (mitochondrial calcium uniporter)
- PKD1 (polycystin 1, transient receptor potential channel interacting)
- PKD2L1 (polycystin 2 like 1, transient receptor potential cation channel)
- TRPC5 (transient receptor potential cation channel subfamily C member 5)
- TRPV5 (transient receptor potential cation channel subfamily V member 5)
- TRPV6 (transient receptor potential cation channel subfamily V member 6)

Further genes annotated to more specific terms (38):
- CACHD1 (cache domain containing 1)
- CACNG2 (calcium voltage-gated channel auxiliary subunit gamma 2)
- MICU3 (mitochondrial calcium uptake family member 3)
- CATSPERH (catsper channel auxiliary subunit eta)
- MCUB (mitochondrial calcium uniporter dominant negative subunit beta)
- CACNB3 (calcium voltage-gated channel auxiliary subunit beta 3)
- CACNB2 (calcium voltage-gated channel auxiliary subunit beta 2)
- FKBP1A (FKBP prolyl isomerase 1A)
- STAC3 (SH3 and cysteine rich domain 3)
- CACNA1I (calcium voltage-gated channel subunit alpha1 I)
- CACNG6 (calcium voltage-gated channel auxiliary subunit gamma 6)
- CACNA2D3 (calcium voltage-gated channel auxiliary subunit alpha2delta 3)
- CACNA2D1 (calcium voltage-gated channel auxiliary subunit alpha2delta 1)
- CACNA1A (calcium voltage-gated channel subunit alpha1 A)
- CATSPER1 (cation channel sperm associated 1)
- CACNG7 (calcium voltage-gated channel auxiliary subunit gamma 7)
- CATSPERB (cation channel sperm associated auxiliary subunit beta)
- EFCAB9 (EF-hand calcium binding domain 9)
- CACNA1S (calcium voltage-gated channel subunit alpha1 S)
- CACNA1C (calcium voltage-gated channel subunit alpha1 C)
- SMDT1 (single-pass membrane protein with aspartate rich tail 1)
- CACNA1D (calcium voltage-gated channel subunit alpha1 D)
- CACNA1E (calcium voltage-gated channel subunit alpha1 E)
- CATSPERG (cation channel sperm associated auxiliary subunit gamma)
- HSPA2 (heat shock protein family A (Hsp70) member 2)
- CACNG4 (calcium voltage-gated channel auxiliary subunit gamma 4)
- CATSPER2 (cation channel sperm associated 2)
- CACNG1 (calcium voltage-gated channel auxiliary subunit gamma 1)
- CATSPERD (cation channel sperm associated auxiliary subunit delta)
- CACNA1G (calcium voltage-gated channel subunit alpha1 G)
- CATSPER3 (cation channel sperm associated 3)
- CATSPERZ (catsper channel auxiliary subunit zeta)
- CATSPERE (catsper channel auxiliary subunit epsilon)
- CACNA1F (calcium voltage-gated channel subunit alpha1 F)
- CACNB4 (calcium voltage-gated channel auxiliary subunit beta 4)
- CACNA1B (calcium voltage-gated channel subunit alpha1 B)
- CACNB1 (calcium voltage-gated channel auxiliary subunit beta 1)
- CATSPER4 (cation channel sperm associated 4)

Identifier: GO:0034704
Parent terms: is a cation channel complex
Child terms with annotated genes: voltage-gated calcium channel complex (37); uniplex complex (5)
